Cell type: Homeostatic microglial cell, Brain
Species: Homo sapiens
Database: CellMarker 2.0
Papers: GPCRomics of Homeostatic and Disease-Associated Human Microglia. Frontiers in immunology 2021 (PMID 34054860)
Tissue: Brain
Condition: normal

Marker genes (6):
- GPR34 (G protein-coupled receptor 34): experiment (PMID 34054860)
- P2RY13 (purinergic receptor P2Y13): experiment (PMID 34054860)
- GPR183 (G protein-coupled receptor 183): experiment (PMID 34054860)
- P2RY12 (purinergic receptor P2Y12): experiment (PMID 34054860)
- ADGRG1 (adhesion G protein-coupled receptor G1): experiment (PMID 34054860)
- CX3CR1 (C-X3-C motif chemokine receptor 1): experiment (PMID 34054860)
